Medulloepithelioma
Homo sapiens, Enrichr library GeDiPNet 2023

Set type: genes associated with a disease
Resource: http://gedipnet.bicnirrh.res.in/

Genes (10):
- EWSR1 (EWS RNA binding protein 1)
- HES1 (hes family bHLH transcription factor 1)
- HEY1 (hes related family bHLH transcription factor with YRPW motif 1)
- SMO (smoothened, frizzled class receptor)
- PTCH1 (patched 1)
- KEAP1 (kelch like ECH associated protein 1)
- NOTCH2 (notch receptor 2)
- PON1 (paraoxonase 1)
- DICER1 (dicer 1, ribonuclease III)
- PMS2 (PMS1 homolog 2, mismatch repair system component)
